Organism: Arabidopsis thaliana
Source: AGRIS AtRegNet

DAP-seq targets, PMID 27203113 (949):
4CL2 5PTASE13 AAE11 AAPT2 ABCB29 ABCG1 ABCG31 ABCG6 ABI4 ACA10 ADH1 ADK1 ADL6 AFP2 AGC1.5 AGD15 AGL18 AGL26 AGL83 AGO9 AGP5 AIP2 AIR12 AIR9 AKR2B
AL3 ALA3 ALG3 ALPHA-SNAP1 AMT1;3 ANNAT3 ANT AOS APA1 APL ARI1 ARPC3 ASIL2 ASL15 AT1G01500 AT1G02080 AT1G02660 AT1G02740 AT1G03140 AT1G04290 AT1G04340 AT1G04390 AT1G06120 AT1G06135 AT1G06330
AT1G06470 AT1G06690 AT1G06830 AT1G06880 AT1G07160 AT1G07660 AT1G07747 AT1G07840 AT1G07850 AT1G08910 AT1G10095 AT1G11060 AT1G11220 AT1G11510 AT1G11915 AT1G12600 AT1G13550 AT1G13990 AT1G14460 AT1G14580 AT1G14650 AT1G14770 AT1G15840 AT1G16360 AT1G16500
AT1G18310 AT1G18900 AT1G18960 AT1G19030 AT1G19340 AT1G19880 AT1G20430 AT1G20810 AT1G20910 AT1G20920 AT1G20950 AT1G21651 AT1G21920 AT1G22490 AT1G23560 AT1G23610 AT1G23640 AT1G23790 AT1G24148 AT1G24360 AT1G25300 AT1G26190 AT1G26218 AT1G26410 AT1G26540
AT1G27070 AT1G27200 AT1G27285 AT1G27520 AT1G27921 AT1G29715 AT1G31040 AT1G31175 AT1G33680 AT1G35560 AT1G35647 AT1G35770 AT1G36050 AT1G36185 AT1G36530 AT1G37100 AT1G38176 AT1G41810 AT1G43886 AT1G44820 AT1G45230 AT1G46840 AT1G47380 AT1G47405 AT1G47470
AT1G49330 AT1G49640 AT1G49830 AT1G50910 AT1G51240 AT1G51805 AT1G53200 AT1G53930 AT1G54095 AT1G54217 AT1G54445 AT1G54650 AT1G54920 AT1G55290 AT1G55340 AT1G55790 AT1G55800 AT1G56040 AT1G56140 AT1G57670 AT1G58310 AT1G58410 AT1G59910 AT1G61255 AT1G61270
AT1G61830 AT1G62450 AT1G62870 AT1G63470 AT1G64150 AT1G64255 AT1G66345 AT1G66500 AT1G66650 AT1G67210 AT1G68185 AT1G68250 AT1G68430 AT1G68670 AT1G69480 AT1G69580 AT1G71470 AT1G71810 AT1G71870 AT1G72140 AT1G72220 AT1G73700 AT1G73970 AT1G75640 AT1G76590
AT1G76600 AT1G76660 AT1G76980 AT1G77500 AT1G77550 AT1G77810 At1g78690p AT1G78940 AT1G79740 AT1G80290 AT1G80620 AT2G01008 AT2G01010 AT2G01023 AT2G01130 AT2G01680 AT2G01790 AT2G02770 AT2G03550 AT2G04852 AT2G05360 AT2G05390 AT2G05420 AT2G05715 AT2G06040
AT2G06235 AT2G06822 AT2G07240 AT2G07716 AT2G07981 AT2G10510 AT2G10720 AT2G10730 AT2G10921 AT2G10965 AT2G11360 AT2G11370 AT2G11891 AT2G12290 AT2G12660 AT2G13170 AT2G14115 AT2G14290 AT2G14760 AT2G14910 AT2G15000 AT2G15270 AT2G16520 AT2G16880 AT2G17210
AT2G18540 AT2G19400 AT2G19940 AT2G20790 AT2G20816 AT2G21045 AT2G21860 AT2G22100 AT2G23450 AT2G23940 AT2G25560 AT2G25565 AT2G25800 AT2G26135 AT2G26680 AT2G27535 AT2G27830 AT2G27950 AT2G28130 AT2G28400 AT2G28507 AT2G31390 AT2G31560 AT2G32020 AT2G32240
AT2G32360 AT2G33320 AT2G33420 AT2G33550 AT2G33855 AT2G34620 AT2G35200 AT2G36470 AT2G36571 AT2G37610 AT2G38570 AT2G38870 AT2G39590 AT2G39870 AT2G41440 AT2G41710 AT2G41950 AT2G42490 AT2G43090 AT2G43560 AT2G45020 AT2G45060 AT2G45540 AT2G45600 AT2G45685
AT2G45720 AT2G45910 AT2G46230 AT2G46910 AT2G47820 AT3G01322 AT3G01472 AT3G01516 AT3G01830 AT3G03845 AT3G03960 AT3G04050 AT3G04210 AT3G04590 AT3G04860 AT3G04930 AT3G04980 AT3G05810 AT3G06200 AT3G06760 AT3G07120 AT3G07250 AT3G08780 AT3G09730 AT3G09970
AT3G10310 AT3G10470 AT3G10510 AT3G10820 AT3G11673 AT3G11760 AT3G13226 AT3G14172 AT3G14870 AT3G15090 AT3G15604 AT3G16175 AT3G17230 AT3G17250 AT3G17340 AT3G17550 AT3G18050 AT3G19184 AT3G19810 AT3G19950 AT3G20280 AT3G20300 AT3G20640 AT3G22040 AT3G22090
AT3G23330 AT3G23750 AT3G24040 AT3G24508 AT3G24840 AT3G25480 AT3G25660 AT3G25716 AT3G26440 AT3G27040 AT3G27090 AT3G28010 AT3G28674 AT3G29720 AT3G29760 AT3G29768 AT3G30585 AT3G30715 AT3G30748 AT3G30750 AT3G30751 AT3G33055 AT3G33058 AT3G33494 AT3G41761
AT3G41979 AT3G42386 AT3G42557 AT3G42660 AT3G42712 AT3G42716 AT3G42922 AT3G43680 AT3G43690 AT3G44093 AT3G44262 AT3G44710 AT3G46270 AT3G46280 AT3G47050 AT3G48209 AT3G48800 AT3G49051 AT3G49140 AT3G49370 AT3G49980 AT3G50610 AT3G50680 AT3G50860 AT3G51270
AT3G51510 AT3G51890 AT3G54310 AT3G54520 AT3G55390 AT3G55690 AT3G55840 AT3G56780 AT3G57120 AT3G57620 AT3G58270 AT3G58410 AT3G59230 AT3G59620 AT3G59680 AT3G60490 AT3G60930 AT3G61320 AT3G62010 AT3G62310 AT3G62320 AT3G62450 AT3G62460 AT3G62780 AT3G62890
AT3G62900 AT4G00580 AT4G00585 AT4G00695 AT4G00920 AT4G00990 AT4G01170 AT4G01410 AT4G01735 AT4G02405 AT4G02480 AT4G02660 AT4G02880 AT4G03150 AT4G03250 AT4G03620 AT4G03912 AT4G04000 AT4G04165 AT4G05030 AT4G05310 AT4G05490 AT4G05540 AT4G06501 AT4G06502
AT4G06527 AT4G06538 AT4G06567 AT4G06648 AT4G06652 AT4G06700 AT4G06708 AT4G06710 AT4G07415 AT4G07480 AT4G08540 AT4G08657 AT4G09940 AT4G10170 AT4G10790 AT4G12240 AT4G13230 AT4G13955 AT4G14090 AT4G14415 AT4G14990 AT4G15070 AT4G16141 AT4G16670 AT4G17587
AT4G17800 AT4G17830 AT4G17940 AT4G18090 AT4G18375 AT4G19940 AT4G20160 AT4G20230 AT4G20700 AT4G20820 AT4G20830 AT4G22066 AT4G23000 AT4G23432 AT4G23490 AT4G24290 AT4G24700 AT4G25280 AT4G25330 AT4G25370 AT4G25510 AT4G26120 AT4G26180 AT4G26190 AT4G26990
AT4G27240 AT4G27350 AT4G27700 AT4G27852 AT4G27870 AT4G27900 AT4G28260 AT4G28440 AT4G28564 AT4G28800 AT4G29310 AT4G31030 AT4G31330 AT4G31360 AT4G31450 AT4G31805 AT4G31880 AT4G32175 AT4G32285 AT4G32350 AT4G32360 AT4G32670 AT4G32970 AT4G33420 AT4G33780
AT4G34103 AT4G34480 AT4G35270 AT4G35987 AT4G36648 AT4G37110 AT4G37175 AT4G37235 AT4G37690 AT4G38225 AT4G38870 AT4G39230 AT4G39320 AT4G39590 AT4G39955 AT4G40030 AT5G01150 AT5G01350 AT5G01650 AT5G02460 AT5G02910 AT5G03060 AT5G04250 AT5G05100 AT5G05550
AT5G07640 AT5G08360 AT5G08780 AT5G09560 AT5G10070 AT5G10340 AT5G10530 AT5G10990 AT5G13600 AT5G14495 AT5G14970 AT5G15140 AT5G15180 AT5G15610 AT5G15670 AT5G15910 AT5G16210 AT5G16740 AT5G17900 AT5G18740 AT5G19850 AT5G20130 AT5G20290 AT5G20880 AT5G21030
AT5G22530 AT5G22791 AT5G23480 AT5G24180 AT5G24210 AT5G24318 AT5G24340 AT5G24350 AT5G24940 AT5G25500 AT5G25770 AT5G26330 AT5G26582 AT5G26805 AT5G27230 AT5G27830 AT5G28468 AT5G28662 AT5G28926 AT5G28930 AT5G29020 AT5G29030 AT5G30410 AT5G31778 AT5G31804
AT5G31842 AT5G32460 AT5G32600 AT5G35460 AT5G35796 AT5G35960 AT5G36925 AT5G36960 AT5G37150 AT5G37160 AT5G37320 AT5G37480 AT5G38600 AT5G40090 AT5G40150 AT5G42203 AT5G43150 AT5G43405 AT5G43910 AT5G44350 AT5G44575 AT5G44920 AT5G45280 AT5G45480 AT5G45950
AT5G46490 AT5G46630 AT5G46990 AT5G47050 AT5G47690 AT5G47890 AT5G48335 AT5G48350 AT5G48480 AT5G48650 AT5G49170 AT5G50000 AT5G50190 AT5G50220 AT5G50270 AT5G50315 AT5G51650 AT5G52055 AT5G52180 AT5G52710 AT5G53310 AT5G53700 AT5G53910 AT5G54067 AT5G54300
AT5G55040 AT5G55550 AT5G55670 AT5G56880 AT5G57370 AT5G57820 AT5G58412 AT5G58450 AT5G58660 AT5G58720 AT5G58790 AT5G59470 AT5G59830 AT5G60700 AT5G60820 AT5G61050 AT5G61090 AT5G61610 AT5G61950 AT5G62770 AT5G64120 AT5G65990 AT5G66580 AT5G67540 ATCHX1
ATG8F ATL3 BCAT-1 BETA-VPE BME3 BOB1 BOP2 BPM6 BRG2 BSU1 BZIP27 CALS5 CAM4 CAO CCR1 CDC48C CER3 CESA1 CESA2 CESA9 CF9 CHR24 CHX17 CIPK13 CKL2
CLE7 CLPS5 CPA CRK36 CRY1 CSLA03 CSP3 CYCA3;4 CYP71B23 DAR4 DCP2 DCP5 DIN10 DiT1 DML2 DOX1 DPA4 DPB2 DRP3A DTA2 DUF5 DUF6 EC1.5 EDA18 EDA2
EIF4B2 emb1138 emb1379 emb1703 emb2410 EMB269 EMB2813 EML1 EMS1 ENA ERF7 ESR1 ETP1 EXLA2 EXO70D1 FAD6 FAH1 FAR4 FAR6 FBD1 FBS2 FBS3 FCLY FdC1 FDM2
FDM4 FH3 FHY1 FLA15 FLP FMA FRS5 ftsh9 GALS2 GAUT3 GGH2 GH9B18 GIL1 GLDP1 GLIP3 GLU1 GPT2 GRF6 GRF8 GRP23 GUN1 H2AXA HAM4 HB-1 HB27
HCF244 HD2C HDG1 HDG11 HDG3 HEMD HMA2 HMA3 HO3 HPL1 HUB2 IBS1 ICK1 IKU2 IMPA-5 INP1 IP5PII Iqd4 IQD5 KIN11 KUP7 LACS3 LACS9 LAP1 LARP1b
LARP6c LCR43 LEA14 LEC1 LEC2 LHT7 LON3 LTA2 LYK4 MAMI MAP70-1 MC2 MEE22 MEE67 MEF22 MEF3 MEF9 MFP2 MIR777 MKK7 MLO4 MPS1 MSH6 MUB6 MYB25
MYB3R-3 MYB53 MYB64 MYB77 MYB97 MYB98 NAC028 NAC057 NAC066 NDB3 NEDD1 NEK6 NGA3 NOV nPAP NPGR1 NPH3 NSP3 NYE1 OFP7 OXS2 OZF1 PAC PAO1 PAP1
PAP29 PCR11 pde194 PDE247 PDE345 PDIL5-1 PHB2 PHB4 Phox4 PHYB PIS1 PIS2 PKP-BETA1 PLA2-ALPHA PLAT1 PLDGAMMA1 PLL3 PMAT1 PME3 PP2-B1 PP2A-2 PQL3 PRA1.B6 PRD1 PSAT1
PSI-P PTR4 PUM9 PUR4 QUA1 QWRF4 RAB8 RABA5b RABB1a RABE1b RAP2.7 RAV1 RAV2 RBK1 RD22 RDR2 RECQ4A REP RGL3 RH36 RIE1 RIP3 RKD4 RKD5 ROPGEF5
ROPGEF8 RP2 RPS5 RRTF1 RS3 RST1 RTL2 RTM2 RUS5 RXW8 S1P SBTI1.1 SCR SDH6 SDN2 SE SERK2 SHN3 SIB1 SKIP2 sks12 SKS6 SLO1 SNL1 SNM1
SOBER1 SPL SSL3 SUF4 SULTR1;1 SULTR4;1 SUS5 SUVH9 SUVR1 SWEETIE SWI3B SYN4 TADA TAF12 TBL37 TDT TEM1 TERT THI2.1 TIF3B1 TIP1 TMAC2 TOM20-3 TPC1 TPP
TPPJ TPR3 TPS21 TRM10 TT8 U2.2 UBA1 UBP12 UGP1 UGT72E2 UGT84A2 UGT85A7 UMAMIT35 UPL1 UPM1 UVR3 VLN4 VPS28-1 WRKY22 WRKY48 WRKY58 WRKY7 XT2 ZPR3

Transcription factor: RKD2 (AT1G74480)
